Disease: dilated cardiomyopathy 2D
Species: Rattus norvegicus
Database: Rat Genome Database disease ontology annotations
Description: A dilated cardiomyopathy that is characterized by neonatal onset of severe cardiomyopathy, with rapid progression to cardiac decompensation and death unless the patient undergoes heart transplantation and that has material basis in homozygous or compound heterozygous mutation in the RPL3L gene on chromosome 16p13.
Identifier: DOID:0081160
Synonyms: CMD2D
Parent terms: is a autosomal recessive disease; is a dilated cardiomyopathy
Evidence codes: ISO sequence orthology

Genes annotated directly (1):
- Rpl3l (ribosomal protein L3-like): ISO from OMIM; ISO from ClinVar PMID:25741868
